GO term: protein-containing complex
Species: Mus musculus
Database: Gene Ontology annotations
Description: A stable assembly of two or more macromolecules, i.e. proteins, nucleic acids, carbohydrates or lipids, in which at least one component is a protein and the constituent parts function together.
Identifier: GO:0032991
Synonyms: macromolecular complex; macromolecule complex; protein containing complex
Parent terms: is a cellular_component
Child terms with annotated genes: HIR complex (4); condensin complex (8); origin recognition complex (8); gamma-tubulin complex (16); inner kinetochore (17); outer kinetochore (22); Prp19 complex (16); radial spoke (18); radial spoke head (6); radial spoke stalk (2); polkadots (2); polycystin complex (2); stereocilia ankle link complex (6); MAML1-RBP-Jkappa- ICN1 complex (3); zona pellucida receptor complex (11); collagen trimer (47); DNA replication factor C complex (5); transcription regulator complex (587); steroid hormone aporeceptor complex (1); hemoglobin complex (9); proteasome regulatory particle (23); eukaryotic translation initiation factor 2 complex (6); eukaryotic translation initiation factor 3 complex (15); eukaryotic translation elongation factor 1 complex (3); nascent polypeptide-associated complex (3); troponin complex (8); muscle thin filament tropomyosin (2); microtubule associated complex (146); Arp2/3 protein complex (9); spectrin (6); cohesin complex (12); F-actin capping protein complex (9); proteasome activator complex (3); proteasome regulatory particle, base subcomplex (12); proteasome regulatory particle, lid subcomplex (11); prefoldin complex (7); myosin complex (54); translation release factor complex (3); proteasome core complex, beta-subunit complex (11); immunoglobulin complex (143); proteasome accessory complex (26); junctional membrane complex (9); intraciliary transport particle (27); intraciliary transport particle A (21); intraciliary transport particle B (20); nucleocytoplasmic transport complex (13); septin complex (13); SCAR complex (11); Ndc80 complex (4); Rad17 RFC-like complex (5); Mis6-Sim4 complex (1); G-protein beta/gamma-subunit complex (2); haptoglobin-hemoglobin complex (8); filamentous actin (34); mismatch repair complex (7); piccolo histone acetyltransferase complex (4); protein-DNA complex (219); protein-lipid complex (35); DNA recombinase mediator complex (7); CAF-1 complex (3)
Aspect: cellular component
Further genes annotated only to more specific terms: 6484
Evidence codes: IBA biological aspect of ancestor; IDA direct assay; IEA electronic annotation; IGI genetic interaction; IMP mutant phenotype; IPI physical interaction; ISO sequence orthology; ISS sequence or structural similarity; NAS non-traceable author statement

Genes annotated directly (246):
- Acta1: part of, ISO PMID:18468998
- Acvr2b: part of, IEA; ISO PMID:24019467
- Adam2: part of, IDA PMID:19129510
- Adam3 (ADAM metallopeptidase domain 3): part of, IDA PMID:19129510
- Adam6a (a disintegrin and metallopeptidase domain 6A): part of, IDA PMID:19129510
- Akt1: part of, IEA; ISO; ISO PMID:23223530
- Aldoa: part of, IDA PMID:18676612
- Alk (anaplastic lymphoma kinase): part of, IEA; ISO PMID:23382219
- Amelx (amelogenin, X-linked): part of, IDA PMID:19086270
- Amfr: part of, IEA; ISO PMID:23382219
- Ankrd1: part of, IDA PMID:27353086
- Apob: part of, ISS PMID:20237389
- Ar: part of, IEA; ISO PMID:18468998
- Arf1: part of, IMP PMID:12679809; IEA; ISO
- Ark2c (arkadia (RNF111) C-terminal like ring finger ubiquitin ligase 2C): part of, IDA PMID:23610558
- Atf4: part of, NAS (part of nucleus; existence overlaps response to endoplasmic reticulum stress) PMID:14729979; IEA; ISO
- Atg12: part of, NAS PMID:25484072; ISO; IEA
- Atg5: part of, NAS PMID:25484072; ISO; IEA
- Atp1a1: part of, IEA; ISO PMID:22797923
- Atp2b4: part of, IDA PMID:18591664
- Atxn1: part of, IDA PMID:18337722
- Axin1: part of, IDA PMID:16601693
- B4galt1: part of, IDA PMID:11485999
- Bckdha: part of, IGI with Bckdk PMID:16875466
- Bckdhb: part of, IGI with Bckdk PMID:16875466; IMP PMID:30709776; IDA PMID:9611264
- Bcr: part of, IEA; ISO PMID:23382219
- Becn1: part of, IDA PMID:17891140
- Bpifb4: part of, ISS PMID:36635236
- Brca1: part of, IEA; ISO; ISO PMID:16951165
- Brca2: part of, IEA; ISO; ISO PMID:16951165
- Bsnd: part of, IDA PMID:11734858
- C1ql2: part of, IDA PMID:18783346
- C1qtnf2: part of, IDA (part of serum) PMID:18783346
- C1qtnf3: part of, IDA PMID:18783346
- C1qtnf5: part of, IDA (part of serum) PMID:18783346
- C1qtnf6: part of, IDA PMID:18783346
- C3: part of, IDA PMID:23487775
- Capn3: part of, IDA PMID:18676612
- Carm1: part of, IDA PMID:15616592
- Cav1: part of, IPI with Itpr1 PMID:17416589; IPI with Trpc1 PMID:17416589; IPI with Trpc4 PMID:17416589; IDA PMID:25017399; 3 more
- Cav2: part of, IDA PMID:12091389; ISO; IEA; ISO PMID:24013648
- Cavin1: part of, IEA; ISO PMID:24013648
- Cavin3: part of, IEA; ISO PMID:24013648
- Cbfb: part of, ISO PMID:8497254
- Ccm2 (cerebral cavernous malformation 2): part of, IDA PMID:19151727
- Ccp110 (centriolar coiled coil protein 110): part of, IEA; ISO PMID:24421332
- Cd19: part of, ISO PMID:23071339
- Cd36: part of, ISO; ISS PMID:20237389
- Cdk5rap3: part of, IEA; ISO PMID:20531390
- Cdk8: part of, IEA; ISO PMID:22869755
- Cdkn1a: part of, IEA; ISO PMID:22869755
- Cdkn2a: part of, IMP PMID:11718560; ISO
- Cdx2: part of, IDA PMID:19796622
- Cep290 (centrosomal protein 290): part of, ISO PMID:24421332
- Cep76 (centrosomal protein 76): part of, IEA; ISO PMID:24421332
- Cep97: part of, IEA; ISO PMID:24421332
- Chd4: part of, IDA PMID:19796622
- Cic: part of, IDA PMID:18337722
- Ckap5: part of, ISO PMID:18468998
- Clnk: part of, IMP PMID:12681493
- Clstn3: part of, IPI with Nrxn2 PMID:24613359; IPI with Nrxn1 PMID:24613359; IPI with Nrxn3 PMID:24613359
- Cltc (clathrin heavy chain): part of, IEA; ISO PMID:21266579
- Col6a1: part of, IEA; ISO PMID:18400749
- Col6a2: part of, IEA; ISO PMID:18400749
- Col6a4: part of, IDA PMID:18400749
- Comp: part of, IDA PMID:26045608
- Crebbp: part of, IMP PMID:11823864; IMP PMID:14594809
- Crkl: part of, IDA PMID:26527617
- Ctnnb1: part of, ISO; IEA; ISO PMID:22083958
- Dctn1: part of, IDA PMID:23523350; IEA; ISO
- Dgki: part of, IEA; ISO PMID:21119615
- Dmd: part of, IEA; ISO PMID:18468998
- Dot1l: part of, IEA; ISO PMID:15851025
- Dph1 (diphthamide biosynthesis 1): part of, IDA PMID:15485916
- Dph2: part of, IDA PMID:15485916
- Dph3: part of, IDA PMID:15485916; ISO PMID:24422557
- Dtna: part of, ISO PMID:18468998
- Emc1: part of, IEA; ISO PMID:28246125
- Ep300: part of, IDA PMID:15616592; ISO
- Erlin1: part of, IEA; ISO PMID:18468998
- Erlin2: part of, IEA; ISO PMID:18468998
- Exog (exo/endonuclease G): part of, IEA; ISO PMID:25378300
- Eya1: part of, IDA PMID:17785448
- Fabp1: part of, ISO; ISS PMID:20237389
- Fen1: part of, ISO PMID:25378300
- Foxo3: part of, IDA (existence overlaps cellular response to glucose starvation) PMID:23283301; IEA; ISO
- Fyb1: part of, IDA PMID:12681493
- Gdf11 (growth differentiation factor 11): part of, IEA; ISO PMID:24019467
- Gnat3: part of, IEA; ISO PMID:18468998
- Golt1b: part of, IEA; ISO PMID:28246125
- Gopc: part of, IEA; ISO PMID:18468998
- Gstp1: part of, IDA PMID:11279197
- Hdac1: part of, IDA PMID:19796622; ISO; IEA
- Hdac6: part of, IPI with Vcp PMID:17785525; IPI with Hsf1 PMID:17785525
- Hemk2: part of, IEA; ISO PMID:18539146
- Hes1: part of, IDA PMID:17681138
- Hoxa11: part of, IDA PMID:17785448
- Hsf1: part of, IPI with Vcp PMID:17785525; IPI with Hdac6 PMID:17785525
- Hsp90aa1: part of, IDA PMID:27496612; IBA; ISO; IEA
- Hsp90ab1: part of, IDA PMID:27496612; IBA; IEA; ISO
- Id2: part of, IDA PMID:17681138
- Ifitm1: part of, ISO PMID:28246125
- Ifitm2: part of, ISO PMID:28246125
- Ifitm3: part of, ISO PMID:28246125
- Ift80: is active in, IDA PMID:34871331
- Ikzf1 (IKAROS family zinc finger 1): part of, ISO; ISO PMID:23071339
- Irak1 (interleukin-1 receptor-associated kinase 1): part of, IDA PMID:10854325; IEA; ISO
- Itpr1: part of, IPI with Cav1 PMID:17416589; IPI with Trpc1 PMID:17416589; IPI with Trpc4 PMID:17416589; ISO
- Kdm1a (lysine (K)-specific demethylase 1A): part of, IEA; ISO PMID:24217620
- Keap1: part of, IMP PMID:16581765; ISO
- Khdc3 (KH domain containing 3, subcortical maternal complex member): part of, IDA PMID:18057100; IDA PMID:18804437; IBA; ISO
- Kif24: part of, IEA; ISO PMID:24421332
- Kpnb1: part of, IDA PMID:19796622
- Krit1: part of, IDA PMID:19151727
- Krt18: part of, IPI with UniProtKB:P08776 PMID:1691189; ISO
- Ksr1: part of, ISO PMID:22572157
- Lalba (lactalbumin, alpha): part of, IDA PMID:11485999
- Ldb1: part of, IDA PMID:15857913; IPI with Tal1 PMID:9391090; IPI with Lmo2 PMID:9391090
- Lhx1: part of, IDA PMID:15857913
- Lmo2: part of, IPI with Tal1 PMID:9391090; IPI with Ldb1 PMID:9391090
- Ly6g5c: part of, IDA PMID:17008713; IEA; ISO
- Ly6g6c: part of, IDA PMID:17008713; IBA; IEA; ISO
- Ly6g6d: part of, IDA PMID:17008713; IEA; ISO
- Lyn: part of, IDA PMID:12681493
- Mapk6: part of, IDA PMID:22508986
- Mapkapk5: part of, IDA PMID:22508986
- Mbd3: part of, IDA PMID:19796622
- Mbp: part of, IDA PMID:19855925; ISO
- Mid1ip1: part of, ISO PMID:24277613
- Mllt10: part of, IEA; ISO PMID:15851025
- Mreg: part of, IDA PMID:22275436
- Ncstn: part of, IDA PMID:21597003; ISO; IEA
- Ndn: part of, IDA (part of hypothalamus) PMID:22514318
- Neb: part of, ISO PMID:18468998
- Nfe2l1: part of, IDA PMID:16581765
- Nlrp5: part of, IDA PMID:18057100; IDA PMID:18804437
- Nppb: part of, ISO; ISO PMID:23382219
- Nrxn1: part of, IPI with Clstn3 PMID:24613359; IPI with UniProtKB:Q8N2Q7 PMID:24613359
- Nrxn2: part of, IPI with Clstn3 PMID:24613359; IPI with UniProtKB:Q8N2Q7 PMID:24613359
- Nrxn3: part of, IPI with Clstn3 PMID:24613359; IPI with UniProtKB:Q8N2Q7 PMID:24613359
- Nucleolin (nucleolin multifunctional protein): part of, ISS PMID:36635236
- Ogg1 (8-oxoguanine DNA-glycosylase 1): part of, IEA; ISO PMID:19506022
- Ooep: part of, IDA PMID:18804437; IBA; ISO
- Parp1: part of, IDA PMID:19796622; ISO; ISO PMID:25378300
- Pax2: part of, IDA PMID:17785448
- Pcm1: part of, IEA; ISO PMID:24421332
- Pdcl3: part of, IDA PMID:27496612
- Pdgfra: part of, IEA; ISO PMID:24190966
- Pdha1: part of, IMP PMID:11708858; IMP PMID:15569252; IMP PMID:17314311
- Pdha2: part of, ISO PMID:31536960
- Pdhb: part of, ISO PMID:18164639
- Pdss1: part of, IGI with Pdss2 PMID:16262699
- Pdss2: part of, IGI with Pdss1 PMID:16262699
- Pkn1: part of, IEA; ISO PMID:23223530
- Pkn2 (protein kinase N2): part of, IEA; ISO PMID:23223530
- Plcb1: part of, IDA PMID:27353086
- Plcb3: part of, IEA; ISO PMID:18468998
- Polb: part of, IEA; ISO PMID:25378300
- Polg: part of, ISO PMID:25378300
- Polrmt: part of, IDA (existence overlaps cellular response to glucose starvation) PMID:23283301; IEA; ISO
- Ppp5c: part of, IEA; ISO PMID:23184943
- Prkca: part of, IDA PMID:27353086; ISO
- Prkn: part of, IDA (part of heart) PMID:18190519; IDA (part of brain) PMID:18190519; IDA (part of skeletal musculature) PMID:18190519
- Psap: part of, ISO PMID:20498017
- Psmg3: part of, IDA PMID:17707236
- Psmg4 (proteasome (prosome, macropain) assembly chaperone 4): part of, IDA PMID:17707236
- Ptpn1: part of, IEA; ISO PMID:28246125
- Pxk (PX domain containing serine/threonine kinase): part of, IDA PMID:17606467
- Qtrt1: part of, IPI with Qtrt2 PMID:19414587
- Qtrt2: part of, IPI with Qtrt1 PMID:19414587; IEA
- Rad51ap2: part of, IBA; ISO
- Rad52 (RAD52 homolog, DNA repair protein): part of, IEA; ISO PMID:19506022
- Rassf2: part of, IEA; ISO PMID:19962960
- Rbm17: part of, IDA PMID:18337722
- Retreg3: part of, IEA; ISO PMID:28246125
- Rftn1: part of, IEA; ISO PMID:21266579
- Rgs11: part of, ISO PMID:18468998
- Rilp: part of, IDA PMID:22275436; IEA; ISO
- Rnf111: part of, IDA PMID:16601693
- Rnf168: part of, ISO PMID:24217620
- Runx1: part of, ISO PMID:8497254
- Runx2: part of, ISO PMID:8497254
- Ryr1: part of, IDA PMID:18676612
- Ryr2: part of, ISO; IEA; ISO PMID:18468998
- Sall4: part of, IDA PMID:19796622
- Sash1: part of, ISO PMID:23776175
- Sec24c: part of, ISS PMID:20237389
- Sec31a: part of, ISS PMID:20237389
- Sec31b: part of, ISS PMID:20237389
- Septin7: part of, IDA PMID:22508986
- Sh3glb1: part of, IDA PMID:17891140; IEA; ISO
- Siglec15: part of, IDA PMID:22451653
- Sirt1: part of, IDA PMID:22514318
- Sirt3: part of, IDA (existence overlaps cellular response to glucose starvation) PMID:23283301; IEA; ISO
- Ski: part of, ISO PMID:23610558; IEA
- Skil (SKI-like proto-oncogene): part of, IEA; ISO PMID:23610558
- Slc12a7: part of, IEA; ISO PMID:28246125
- Slc51a: part of, IDA PMID:17650074; IDA PMID:22535958
- Slc51b: part of, IDA PMID:17650074; IDA PMID:22535958; IBA
- Slc7a1: part of, IEA; ISO PMID:28246125
- Slc7a15: part of, IDA PMID:15757906
- Smad1: part of, IEA; ISO PMID:23610558
- Smad5: part of, IEA; ISO PMID:23610558
- Smad6: part of, IEA; ISO PMID:23610558
- Smad7: part of, IDA PMID:16601693; IEA; ISO PMID:23610558
- Snta1: part of, ISO; ISO PMID:18468998
- Sntb1: part of, IEA; ISO PMID:18468998
- Sntb2: part of, ISO PMID:18468998
- Snx17: part of, IEA; ISO PMID:23382219
- Snx31: part of, IDA PMID:23382219
- Ssbp3: part of, IDA PMID:15857913
- Stap1 (signal transducing adaptor family member 1): part of, IEA; ISO PMID:18468998
- Stk3: part of, IEA; ISO PMID:19962960
- Stk4: part of, IEA; ISO PMID:19962960
- Stt3b: part of, ISO PMID:28246125
- Sugt1: part of, IEA; ISO PMID:23184943
- Syk: part of, IDA PMID:22451653; IEA; ISO PMID:23071339
- Tal1: part of, IPI with Lmo2 PMID:9391090; IPI with Ldb1 PMID:9391090
- Tcf3: part of, ISO; ISS
- Tecpr1: part of, NAS PMID:25484072
- Thrsp: part of, ISO PMID:24277613
- Tjp1: part of, IMP PMID:15492000; ISO
- Tle6: part of, IDA PMID:18191828; ISO
- Tmem102: part of, IEA; ISO PMID:23620790
- Tollip: part of, IDA PMID:10854325; IEA; ISO
- Traf6: part of, ISO; IEA; ISO PMID:23776175
- Trmt112: part of, IEA; ISO PMID:18539146
- Trpc1: part of, IPI with Itpr1 PMID:17416589; IPI with Cav1 PMID:17416589; IPI with Trpc4 PMID:17416589
- Trpc4 (transient receptor potential cation channel, subfamily C, member 4): part of, IPI with Itpr1 PMID:17416589; IPI with Cav1 PMID:17416589; IPI with Trpc1 PMID:17416589
- Ube2d1: part of, IEA; ISO PMID:22797923
- Ube2d2a: part of, IEA; ISO PMID:22797923
- Ube2n: part of, IEA; ISO PMID:22797923
- Ube2v1: part of, ISO PMID:22797923
- Ubr5: part of, ISO PMID:18076571
- Ufl1: part of, IEA; ISO PMID:20531390
- Utrn: part of, IEA; ISO PMID:18468998
- Uty: part of, IDA PMID:23028370
- Uvrag: part of, IDA PMID:17891140; IEA
- Vamp7: part of, ISS PMID:20237389
- Vcp: part of, IPI with Hdac6 PMID:17785525; IPI with Hsf1 PMID:17785525; IEA; ISO
- Vrk2: part of, IEA; ISO PMID:22572157
- Xpo6: part of, IEA; ISO PMID:28246125
- Ywhaq: part of, ISO; IEA; ISO PMID:22797923
- Zfp42: part of, IDA PMID:21530438
- Zmpste24: part of, IEA; ISO PMID:28246125
- Znrf2: part of, IEA; ISO PMID:22797923

Genes annotated directly: part of, ISO; IEA (88):
Actl7a, Akap6, Akap7, Amn, Birc2, Bmp2, Cad, Calr, Casp1, Casp8, Cav3, Cd44, Cd63, Cdc20, Chd8, Chrna2, Chrnb3, Cplx1, Cps1, Dpysl5, Esr1, Fadd, Fer, Fkbp4, Gch1,
Gdi1, Grin3a, Gucy1b1, Hnf1a, Hspa8, Htt, Iqgap1, Jun, Jund, Kat5, Mapk8ip2, Mbl2, mt-Cytb, Myd88, Ndufa5, Nfkb1, Nr0b2, Nr3c1, Nup58, P2rx1, Pabpc1, Pals1, Panx1, Pard6b, Pex14,
Pf4, Pln, Prkaa1, Prkab1, Prkag1, Prpf3, Prpsap2, Psen1, Ptges3, Ptpn11, Pycard, Ran, Rapgef1, Reg1, Ripk1, Scap, Scin, Sin3a, Slc22a6, Slc27a5, Smad2, Smad4, Sost, Spp2, Sptbn1,
Srebf1, Stau2, Stip1, Strn, Strn4, Stx1a, Tab1, Traf2, Trp63, Ttr, Tubb5, Xrcc5, Ywhab

Genes annotated directly: part of, IEA; ISO (234):
Nppc, Cul4b, Wars1, Nufip1, Nat9, Eps8l2, Fbxo7, Oxa1l, Hsph1, Cep250, Rpl3, Cntf, Slc41a1, Ctdp1, Zfyve9, Hsp90b1, Acr, F2rl2, Ctu2, Ncoa2, Rpl23, Dazap2, Map3k5, Pex11a, Rab11a,
Ikzf4, Nppa, Ddb2, Kin, Bcl2, Rabep1, Higd1a, Rbm10, Relb, Serpina5, Rcc1, Asf1b, Cbx5, Cat, Ppm1e, Plekha2, Ercc8, Coq4, Padi4, Ferry3, Commd10, Rbbp6, Cd69, Arhgap29, Ltf,
Coro1a, Mysm1, Mdm2, Chaf1b, Gpx4, Ikzf5, Mier2, Ubxn6, Ubqln4, Rps7, Mier3, Chaf1a, Ly6g5b, Mettl21c, Pglyrp3, Dffb, Akap10, Zbtb17, Itch, Tomm40l, Trip4, Scp2, Cgnl1, Ncln, Olfm4,
Malt1, Grb10, Crk, Tmem147, Ptn, Ezr, Mpp4, Commd7, Itgb3, Tfam, Btbd1, Hspa5, Bmp6, Qars1, Cldn3, Dazap1, Rad54l, Cisd2, Gpsm2, Serf1, Khdrbs3, Mettl22, Vps29, Cdc42, Nek2,
Adsl, Prdx3, Numa1, Cnot9, Zc3h18, Cited2, Calm1, Pex11g, Pard3b, Ripk3, Commd1, Trp53, Commd2, Cldn1, Mier1, Rasip1, Hat1, Top2a, P4hb, Rpl11, Npm1, Hif1a, Hmgcl, Hira, Prkdc,
Wasf1, Hand2, Abl1, Prkar1a, Pex11b, Calm3, Cox11, Fis1, Kif11, Casp9, Ccdc93, Pram1, Commd3, Clu, Rara, Pex19, Laptm5, Ccdc22, Palb2, Radil, Nphs2, Ppp1cc, Vps35l, Ildr1, Bcl3,
Camkmt, Dffa, Kmt2e, Ptpn6, Rad51, Eppin, Men1, Cnnm4, Xpo1, Fkbp8, Rbbp4, Mtmr9, Ncoa1, Ikbkg, Commd4, Mitf, Khdrbs1, Ltbp1, Cd9, Parp9, E2f1, Egfr, Nae1, Nkx2-5, Card9,
Chek1, Gga1, Hmgb2, Nek6, Ubqln1, Ipo4, Ogt, Apaf1, Snx4, Commd8, Ocln, Nedd4, Uggt2, Tfcp2, Cryaa, Cirsr, Snx2, Gigyf1, Calm2, Grwd1, Dtx3l, Gga3, Maged1, F11r, Dnm1l,
Fam186b, Desi1, Snu13, Pecam1, Mettl18, Taf6, Kat2b, Ankra2, Commd9, Trim28, Rbm39, Uggt1, Dusp29, Esam, Coq5, Frmpd1, Tgm3, Gtf2f1, Rbm4b, Wasf2, Cftr, Cnst, Mettl23, Vps26c, Asf1a,
Gpn3, Cntfr, Tbp, Ddb1, Gigyf2, Pex3, Etfbkmt, Cd74, Set

Genes annotated directly: part of, ISO (301):
Tg, Nup54, Bhmt, Osbpl11, Aqp2, Prpsap1, Stra6, St13, Pard3, Rgs6, Tra2b, F9, Pard6g, H4c1, Aqp4, Anxa6, Dnmt1, Pcp4, Hspa1b, Lrp2, Eif4ebp1, Xrcc6, Apbb1, Skap1, Gstm1,
Frmpd4, Tes, Nomo1, Cxadr, Mtor, Chrna6, Chrnb2, Rab7, H3c1, Ddx39b, Pex5, Usp28, Prkaca, Uba3, Myh2, Rgs7, Cfhr1, Sipa1, 1700009N14Rik, Lamtor5, Lsm4, Akt1s1, Klk1b5, Commd6, Rpl5,
Snca, F7, Nfkbia, Ppia, Cubn, Srcap, Casp4, Epb41l1, Gja1, Rgs12, Ifi204, Cdkn1b, Hcfc1, Rad51ap1, Wwc1, Sptb, Svs4, Cdh2, Vcl, Ncoa3, F8, Nos1, Taf4, Gjb1, Pi4k2a,
Tradd, P2rx7, Ywhaz, Apcs, Vdac1, Stat1, Ercc6l2, Crybg3, Lims1, Apba1, Parva, Dnm1, Aif1l, Cd48, Ifi205, Cacna1b, Prmt1, Gria2, Tsc1, Hk3, Sptan1, Strn3, Snx1, Rab5a, Git1,
Pros1, Cd2, Cdc37, Gab2, Fbxw7, App, Hdac5, Anxa2, Eif4e, Hspa1a, Myc, Ppp3cb, Canx, Osbpl9, Flt3, Hdac2, Gnb5, Stxbp2, Rbmy, Pglyrp4, Ocm, Rims2, Tesl1, Kidins220, Gucy1a1,
Hypk, Sipa1l1, Arhgap33, Ptgs2, Myo6, Grin2c, Mgp, Nasp, Ahsg, Prkar2a, Ybx1, Stxbp1, Rnf40, Hk1, Eps8l1, Pakap, Ap2a1, Got2, Rbpj, Sem1, Unc13a, Klk1b11, Myo1e, Gnai1, Ifi211,
Rbp4, Ahr, Klc2, Ssx2ip, Mndal, Blm, Insc, Cel, Ncoa6, Dixdc1, Rab3gap2, Il1rap, Nf1, Sdc3, Rapgef4, Aldh1l1, Gria3, Patj, Rtn4, Ugt1a6b, Adcy2, Vsig4, Pde4d, Ppfia1, Otx2,
Septin5, Commd5, Grm7, Rest, Cebpa, Gria1, Prps2, Cask, Rbmyf6, Erc2, Cacna1a, Kif1a, Clec12b, Mmp3, Cdkn2b, Dgkh, Rgs4, Ilk, Cxcr4, Mmp9, Nup62, Actn4, Pxmp2, Gstm2, Wipi2,
Semg1, Tgfbr1, Sec13, Dpysl2, Prps1, Arhgef7, Map2, Gchfr, Psen2, Anxa1, Tpm1, Mapk1, Pak1, Mecp2, Pvalb, Rbmyf9, Klk1, Birc3, Gm7324, Dnm2, Atp6v0d1, Stx2, Nphs1, Chrna4, Kcnma1,
Spats2l, Srrt, Adcy4, Hdac4, Ruvbl1, Atp2a2, Axin2, Wdr6, Cacna1c, Suclg2, Tnfrsf1a, Nlrp1a, Nf2, Dpys, Pcx, Rfc1, Dazl, Muc4, Ugt1a6a, Epb41, Rpl10, Rab3a, Crb3, Rela, Myo5b,
Grin1, Rad23a, Xiap, Exoc4, Myl12b, Glul, Zbtb16, Npr3, Birc5, Rasl2-9, Pard6a, Gpsm1, Ercc5, Dhx9, Gsn, Prps1l3, Il1r1, Grb2, Reg3b, Golga2, Camk2d, Mapk3, Pick1, Syp, Akap11,
Nog, Nherf2, Usp7, Suclg1, Sdc1, Synj1, Pik3r1, Gnb2, Rbmxl1, Stk11, Gsk3b, Trps1, Chrna3, Cabp1, Strada, Adipoq, Rbmyf1, Prmt5, Chrnb4, Cd2ap, Rbmx, Prkaa2, Apc, Cab39, Mff,
Nup153

Genes annotated directly: part of, ISS; IEA; ISO (23):
Alb, Als2, Arhgef2, Cdca8, Cfap263, Cryab, Dcaf7, Hnrnpu, Hspd1, Krt14, Lbh, Phb2, Ppm1f, Prelid1, Rgp1, Ripk2, Sox9, Tbx5, Triap1, Usp10, Vps72, Zc3h12a, Zfp703

Genes annotated directly: part of, ISS; ISO (11):
Magi2, Incenp, Krt5, Rapgef2, Rph3a, Hnrnpc, Rab3gap1, Mef2c, Tank, Nod2, Ric1

Genes annotated directly: part of, ISS; ISO; IEA (5):
Actb, Bcl10, Myh9, Ntrk1, Sod1

Genes annotated directly: part of, IEA (22):
- Acta2 (actin alpha 2, smooth muscle, aorta)
- Adgrv1 (adhesion G protein-coupled receptor V1)
- Aicda (activation-induced cytidine deaminase)
- Ccnc (cyclin C)
- Ctnnbip1 (catenin beta interacting protein 1)
- Ddx20 (DEAD box helicase 20)
- Denr (density-regulated protein)
- Dnajc19 (DnaJ heat shock protein family (Hsp40) member C19)
- Dyrk2 (dual-specificity tyrosine phosphorylation regulated kinase 2)
- Ern1 (endoplasmic reticulum to nucleus signalling 1)
- Hnrnpab (heterogeneous nuclear ribonucleoprotein A/B)
- Htra2 (HtrA serine peptidase 2)
- Med20 (mediator complex subunit 20)
- Ncor2 (nuclear receptor co-repressor 2)
- Pcf11 (PCF11 cleavage and polyadenylation factor subunit)
- Ppie (peptidylprolyl isomerase E (cyclophilin E))
- Rfc3 (replication factor C (activator 1) 3)
- Sdf2 (stromal cell derived factor 2)
- Sdf2l1 (stromal cell-derived factor 2-like 1)
- Stau1 (staufen double-stranded RNA binding protein 1)
- Ttn (titin)
- Zc4h2 (zinc finger, C4H2 domain containing)

Genes annotated directly: part of, ISS (4):
Crtap, Atp5if1, Upk1a, Ppib

Genes annotated directly: part of, IBA; IEA; ISO (6):
Crb1, Crb2, Eef1akmt3, Eef2kmt, Mettl21a, Vcpkmt
